# FACTOR V AND FACTOR VIII, COMBINED DEFICIENCY OF

Organism: Homo sapiens
Source: DisGeNET, all sources
Class: Disease or Syndrome

Score 0.3 or more (2):
- LMAN1 (lectin, mannose binding 1)
- MCFD2 (multiple coagulation factor deficiency 2, ER cargo receptor complex subunit)

Score below 0.1, mostly text-mined (5):
COX8A, F5, F8, CRX, RPGR

UMLS: C1856883
